OGG1 (8-oxoguanine DNA glycosylase) (part 1 of 3)
Homo sapiens, TFLink, small- and large-scale evidence

Targets (10057):
A1BG A2ML1 AAAS AACS AADAT AAGAB AAMDC AARS2 AARSD1 AATF ABAT ABCA1 ABCA13 ABCA2 ABCA3 ABCA7 ABCB10 ABCB4 ABCB6 ABCB7 ABCB8 ABCB9 ABCC10 ABCC2 ABCC3
ABCC4 ABCC8 ABCC9 ABCD1 ABCD3 ABCD4 ABCF1 ABCG1 ABCG2 ABCG4 ABHD1 ABHD11 ABHD12 ABHD15 ABHD16A ABHD16B ABHD17A ABHD18 ABHD2 ABHD6 ABHD8 ABI2 ABI3 ABITRAM ABL1
ABL2 ABLIM2 ABLIM3 ABR ABRACL ABT1 ABTB1 ABTB2 ABTB3 ACAA2 ACACA ACACB ACAD10 ACAD11 ACAD8 ACAD9 ACADL ACADM ACADS ACADSB ACADVL ACAN ACAP1 ACAP2 ACAP3
ACAT1 ACAT2 ACBD3 ACBD4 ACBD5 ACBD7 ACCS ACD ACE ACER1 ACER2 ACHE ACKR2 ACKR3 ACKR5 ACLY ACO2 ACOT11 ACOT13 ACOT4 ACOT7 ACOT9 ACOX1 ACOX3 ACOXL
ACP1 ACP2 ACP4 ACP5 ACP6 ACP7 ACR ACSBG1 ACSF2 ACSF3 ACSL1 ACSL3 ACSL4 ACSL6 ACSS1 ACSS2 ACSS3 ACTA1 ACTA2 ACTB ACTG1 ACTL6B ACTL8 ACTMAP ACTN1
ACTN2 ACTN3 ACTN4 ACTR1B ACTR2 ACTR3 ACTR3C ACTR6 ACTR8 ACVR1C ACVR2A ACVRL1 ACY1 ACY3 ACYP1 ACYP2 ADAD1 ADAD2 ADAM10 ADAM11 ADAM12 ADAM15 ADAM18 ADAM23 ADAM30
ADAM32 ADAM33 ADAM8 ADAMTS1 ADAMTS10 ADAMTS13 ADAMTS16 ADAMTS17 ADAMTS18 ADAMTS19 ADAMTS2 ADAMTS20 ADAMTS3 ADAMTS4 ADAMTS5 ADAMTS7 ADAMTSL1 ADAMTSL2 ADAMTSL4 ADAMTSL5 ADAP1 ADAP2 ADARB1 ADARB2 ADAT1
ADAT2 ADAT3 ADCK2 ADCY1 ADCY3 ADCY4 ADCY7 ADCY8 ADCY9 ADCYAP1 ADD1 ADD2 ADD3 ADGB ADGRA1 ADGRB1 ADGRB2 ADGRB3 ADGRD1 ADGRD2 ADGRE2 ADGRE5 ADGRG1 ADGRG3 ADGRG4
ADGRG5 ADGRG6 ADGRL1 ADGRV1 ADHFE1 ADI1 ADIRF ADISSP ADK ADM ADM2 ADM5 ADNP ADNP2 ADO ADORA1 ADORA2A ADORA2B ADPGK ADPRH ADPRHL1 ADPRM ADPRS ADRA1A ADRA1D
ADRA2A ADRM1 ADSL ADSS1 AEBP1 AEBP2 AEN AFAP1L2 AFF2 AFG2A AFMID AFTPH AGA AGAP1 AGAP2 AGAP3 AGAP5 AGBL1 AGBL2 AGBL5 AGL AGMAT AGMO AGO2 AGO3
AGPAT1 AGPAT2 AGPAT3 AGPAT4 AGPAT5 AGPS AGRN AGXT AHDC1 AHI1 AHNAK AHRR AHSA1 AHSA2P AIF1L AIFM1 AIFM2 AIFM3 AIG1 AIMP2 AIP AIPL1 AIRE AIRIM AJAP1
AJM1 AJUBA AK1 AK2 AK3 AK4 AK5 AK6 AK7 AK9 AKAP1 AKAP10 AKAP12 AKAP19 AKAP7 AKAP8 AKAP8L AKAP9 AKIRIN2 AKNA AKR1A1 AKR1B1 AKR1D1 AKR1E2 AKR7A2
AKR7L AKT1 AKT1S1 AKT2 AKT3 AKTIP ALAD ALAS1 ALDH16A1 ALDH18A1 ALDH1A2 ALDH1A3 ALDH1L1 ALDH1L2 ALDH2 ALDH3A1 ALDH3A2 ALDH3B1 ALDH3B2 ALDH4A1 ALDH5A1 ALDH6A1 ALDH7A1 ALDH9A1 ALDOA
ALDOC ALG1 ALG11 ALG12 ALG13 ALG1L2 ALG2 ALG3 ALK ALKAL1 ALKAL2 ALKBH5 ALKBH7 ALOX12 ALOX12B ALOX15 ALOX5 ALOXE3 ALS2CL ALX1 ALX4 ALYREF AMACR AMBP AMD1
AMDHD1 AMDHD2 AMER1 AMER3 AMH AMMECR1 AMMECR1L AMN AMOT AMOTL2 AMPD2 AMPD3 AMPH AMT AMZ1 AMZ2 ANAPC1 ANAPC10 ANAPC11 ANAPC13 ANAPC2 ANAPC5 ANG ANGEL1 ANGPTL2
ANGPTL4 ANGPTL6 ANGPTL8 ANHX ANK1 ANK2 ANKDD1A ANKDD1B ANKFY1 ANKH ANKHD1 ANKHD1-EIF4EBP3 ANKK1 ANKLE1 ANKLE2 ANKMY1 ANKMY2 ANKRA2 ANKRD10 ANKRD11 ANKRD12 ANKRD13B ANKRD13C-DT ANKRD13D ANKRD17
ANKRD18A ANKRD18B ANKRD2 ANKRD20A8P ANKRD22 ANKRD23 ANKRD24 ANKRD27 ANKRD29 ANKRD30A ANKRD30B ANKRD30BL ANKRD33 ANKRD33B ANKRD34B ANKRD35 ANKRD36 ANKRD36B ANKRD36C ANKRD37 ANKRD39 ANKRD45 ANKRD46 ANKRD52 ANKRD53
ANKRD54 ANKRD60 ANKRD62 ANKRD9 ANKS1A ANKS1B ANKS3 ANKS6 ANKZF1 ANLN ANO1 ANO4 ANO5 ANO6 ANO7 ANO9 ANP32A ANP32B ANP32E ANPEP ANTKMT ANTXR1 ANTXR2 ANTXRL ANXA11
ANXA2 ANXA3 ANXA4 ANXA6 ANXA8 AOC1 AOPEP AP1AR AP1B1 AP1G1 AP1M1 AP1M2 AP1S3 AP2A1 AP2A2 AP2S1 AP3B2 AP3D1 AP3M1 AP3M2 AP3S1 AP3S2 AP4B1 AP4M1 AP4S1
AP5B1 AP5M1 AP5Z1 APAF1 APBA2 APBA3 APBB1 APBB1IP APBB2 APBB3 APC APC2 APCDD1 APCDD1L APEH APEX2 APH1A APH1B API5 APLF APLN APLP1 APLP2 APOB APOBEC3A
APOBEC3B APOBEC3G APOL6 APOO APP APPBP2 APRT APTX AQP11 AQP12B AQP5 AR ARAF ARAP1 ARAP2 ARB2A ARC AREG ARF1 ARF3 ARF5 ARF6 ARFGAP1 ARFGAP3 ARFIP2
ARFRP1 ARGLU1 ARHGAP1 ARHGAP11B ARHGAP12 ARHGAP17 ARHGAP19 ARHGAP20 ARHGAP21 ARHGAP22 ARHGAP23 ARHGAP25 ARHGAP26 ARHGAP27 ARHGAP28 ARHGAP30 ARHGAP33 ARHGAP35 ARHGAP36 ARHGAP39 ARHGAP4 ARHGAP40 ARHGAP44 ARHGAP45 ARHGAP5
ARHGAP6 ARHGAP8 ARHGAP9 ARHGDIA ARHGDIG ARHGEF1 ARHGEF10 ARHGEF10L ARHGEF11 ARHGEF12 ARHGEF15 ARHGEF16 ARHGEF17 ARHGEF19 ARHGEF2 ARHGEF25 ARHGEF3 ARHGEF33 ARHGEF37 ARHGEF39 ARHGEF4 ARHGEF40 ARHGEF6 ARHGEF7 ARHGEF9
ARID1A ARID1B ARID3A ARID4A ARID4B ARID5A ARIH2OS ARK2C ARL1 ARL10 ARL16 ARL2 ARL2-SNX15 ARL2BP ARL3 ARL4A ARL4C ARL4D ARL6IP1 ARL6IP4 ARL6IP6 ARMC1 ARMC2 ARMC3 ARMC5
ARMC6 ARMC7 ARMC8 ARMC9 ARMCX4 ARMCX5 ARMH1 ARMH4 ARNT2 ARPC1A ARPC1B ARPC2 ARPC3 ARPC4 ARPC4-TTLL3 ARPC5L ARPIN ARPIN-AP3S2 ARPP21 ARRB1 ARRDC1 ARRDC2 ARSA ARSD ARSG
ARSI ARSK ART3 ART5 ARTN ARV1 ARVCF ARX ASAH1 ASAH2B ASAP3 ASB1 ASB10 ASB12 ASB13 ASB2 ASB3 ASCC2 ASCL2 ASCL5 ASDURF ASH1L ASIC1 ASIC2 ASIC3
ASIC4 ASL ASMTL ASNS ASNSD1 ASPA ASPDH ASPG ASPHD2 ASPSCR1 ASRGL1 ASS1 ASTN1 ASTN2 ASXL1 ASXL3 ASZ1 ATAD1 ATAD2 ATAD2B ATAD3A ATAD3B ATAD3C ATAT1 ATCAY
ATE1 ATF3 ATF4 ATF5 ATF7IP ATF7IP2 ATG10 ATG101 ATG12 ATG16L1 ATG16L2 ATG2A ATG2B ATG4A ATG4B ATG4D ATG5 ATG7 ATG9A ATG9B ATL1 ATL2 ATL3 ATN1 ATOH1
ATOH8 ATOSA ATOSB ATOX1 ATP10A ATP10D ATP11A ATP13A1 ATP13A2 ATP13A3 ATP13A4 ATP1A1 ATP1A3 ATP1B1 ATP23 ATP2A1 ATP2A2 ATP2A3 ATP2B1 ATP2B2 ATP2B3 ATP2C1 ATP2C2 ATP4A ATP4B
ATP5F1B ATP5F1C ATP5F1D ATP5F1E ATP5IF1 ATP5MC2 ATP5MC3 ATP5ME ATP5MG ATP5MJ ATP5MK ATP5PF ATP6AP1 ATP6AP2 ATP6V0A4 ATP6V0B ATP6V0C ATP6V0D1 ATP6V0E1 ATP6V0E2 ATP6V1B1 ATP6V1C2 ATP6V1G1 ATP6V1G2 ATP6V1H
ATP7B ATP8B1 ATP8B3 ATP8B4 ATP9B ATPAF2 ATPSCKMT ATR ATRAID ATRIP ATRNL1 ATRX ATXN10 ATXN2 ATXN2L ATXN7 ATXN7L1 ATXN7L2 ATXN7L3 ATXN7L3B AUP1 AURKC AVIL AVP AVPR1A
AVPR1B AVPR2 AXDND1 AXIN1 AXIN2 AXL AZI2 AZIN2 AZU1 B2M B3GALNT1 B3GALNT2 B3GAT1 B3GAT2 B3GAT3 B3GNT2 B3GNT3 B3GNT4 B3GNT5 B3GNT7 B4GALNT1 B4GALNT2 B4GALNT4 B4GALT1 B4GALT2
B4GALT3 B4GALT7 B9D1 BABAM1 BABAM2 BACE1 BACE2 BACH1 BAD BAG2 BAG5 BAG6 BAHCC1 BAIAP2 BAIAP2L1 BAIAP2L2 BAIAP3 BAMBI BANK1 BANP BAP1 BAP18 BARHL1 BARX2 BASP1
BATF3 BAX BAZ1A BAZ1B BAZ2B BBOF1 BBS2 BBS5 BBS9 BBX BCAM BCAN BCAP31 BCAR1 BCAR3 BCAT1 BCAT2 BCKDHA BCKDK BCL11A BCL2 BCL2L1 BCL2L11 BCL2L12 BCL2L13
BCL2L2 BCL3 BCL6 BCL6B BCL7C BCL9 BCL9L BCO2 BCOR BCORL1 BCR BCS1L BDH1 BDKRB1 BDKRB2 BDNF BEAN1 BECN1 BECN2 BEGAIN BEND3 BEST2 BET1L BEX1 BEX2
BEX3 BEX4 BFAR BFSP1 BGLAP BHLHA15 BHLHA9 BHLHE40 BHLHE41 BHMT BHMT2 BICD1 BICDL1 BICDL2 BICRA BID BIK BIN1 BIN2 BIN3 BIRC5 BIRC6 BIRC7 BIVM BLACE
BLCAP BLM BLMH BLNK BLOC1S2 BLOC1S3 BLTP2 BLVRA BLVRB BMERB1 BMI1 BMP1 BMP4 BMP6 BMP7 BMP8A BMPER BMPR1A BMPR1B BMPR2 BMS1 BNC1 BNC2 BNIP3L BOC
BOD1L2 BOK BOLA1 BOLL BOP1 BORA BORCS5 BORCS8 BPHL BPI BPIFB6 BRAF BRAP BRAT1 BRCC3 BRD1 BRD2 BRD3 BRD4 BRD9 BRF1 BRI3 BRICD5 BRINP1 BRINP2
BRIX1 BRME1 BRMS1 BRMS1L BRPF1 BRPF3 BRSK1 BRSK2 BRWD1 BSCL2 BSG BSN BST1 BTBD1 BTBD10 BTBD17 BTBD19 BTBD2 BTBD6 BTBD9 BTD BTF3L4 BTG1 BTG3 BTG4
BTK BTN3A1 BTNL9 BUB3 BUD23 BUD31 BYSL BZW1 BZW2 C10orf105 C10orf143 C10orf53 C10orf67 C10orf90 C11orf21 C11orf24 C11orf68 C11orf91 C11orf96 C12orf42 C12orf57 C13orf46 C14orf119 C14orf180 C14orf39
C15orf40 C15orf61 C16orf46 C16orf86 C16orf89 C16orf95 C17orf100 C17orf107 C17orf67 C17orf75 C18orf21 C18orf54 C18orf63 C19orf12 C19orf33 C19orf38 C19orf44 C19orf47 C19orf48P C19orf53 C19orf67 C19orf73 C1GALT1C1 C1GALT1C1L C1orf122
C1orf146 C1orf159 C1orf162 C1orf167 C1orf174 C1orf198 C1orf21 C1orf216 C1orf35 C1orf50 C1orf52 C1orf54 C1orf56 C1orf87 C1orf94 C1QB C1QL2 C1QL3 C1QL4 C1QTNF1 C1QTNF12 C1QTNF2 C1QTNF4 C1QTNF5 C1QTNF6
C1QTNF9 C1QTNF9B C1RL C2 C20orf204 C21orf91 C22orf23 C22orf39 C22orf46P C2CD4B C2orf15 C2orf42 C2orf68 C2orf76 C2orf81 C3 C3orf18 C3orf52 C3orf62 C3orf85 C4orf36 C4orf46 C5orf15 C5orf24 C5orf52
C5orf63 C6orf120 C6orf132 C6orf141 C6orf62 C7 C7orf25 C7orf57 C8orf33 C8orf34 C8orf44 C8orf58 C8orf82 C8orf88 C9 C9orf43 C9orf50 C9orf78 CA10 CA11 CA3 CA4 CA7 CA9 CAAP1
CAB39L CABCOCO1 CABIN1 CABLES1 CABLES2 CABP2 CABP4 CABYR CACFD1 CACHD1 CACNA1A CACNA1B CACNA1D CACNA1E CACNA1F CACNA1G CACNA1H CACNA1I CACNA2D4 CACNB1 CACNB2 CACNB3 CACNB4 CACNG1 CACNG2
CACNG6 CACNG7 CACNG8 CACTIN CACUL1 CADM1 CADM2 CADM3 CADM4 CADPS CAGE1 CALB1 CALB2 CALCA CALCB CALCOCO2 CALCR CALD1 CALHM2 CALHM4 CALHM6 CALM1 CALM2 CALM3 CALML5
CALML6 CALN1 CALR3 CALU CALY CAMK2A CAMK2B CAMK2D CAMK2G CAMK2N1 CAMK2N2 CAMK4 CAMKK1 CAMKK2 CAMKMT CAMLG CAMSAP1 CAMSAP2 CAMTA1 CAMTA2 CAND1 CAND2 CANT1 CANX CAP1
CAPG CAPN1 CAPN10 CAPN12 CAPN14 CAPN15 CAPN2 CAPN5 CAPNS1 CAPRIN1 CAPRIN2 CAPS2 CAPZA1 CAPZB CARD10 CARD11 CARD14 CARD9 CARHSP1 CARINH CARM1 CARMIL2 CARMIL3 CARS1 CARS2
CARTPT CASC3 CASK CASKIN1 CASKIN2 CASP2 CASP3 CASP6 CASP7 CASP9 CAST CASTOR1 CASTOR3P CASZ1 CAT CATSPER1 CATSPER2 CATSPERD CATSPERE CATSPERG CATSPERQ CATSPERT CATSPERZ CAV1 CAV2
CAVIN3 CBARP CBFA2T3 CBLC CBLN2 CBLN3 CBR1 CBX1 CBX2 CBX3 CBX6 CBX7 CBX8 CBY1 CC2D1A CC2D1B CC2D2B CCAR2 CCBE1 CCDC102A CCDC102B CCDC106 CCDC110 CCDC112 CCDC116
CCDC12 CCDC120 CCDC122 CCDC124 CCDC125 CCDC126 CCDC127 CCDC134 CCDC136 CCDC137 CCDC138 CCDC142 CCDC144A CCDC144NL CCDC150 CCDC154 CCDC157 CCDC159 CCDC160 CCDC166 CCDC169 CCDC17 CCDC175 CCDC18 CCDC180
CCDC181 CCDC183 CCDC187 CCDC22 CCDC24 CCDC28B CCDC33 CCDC38 CCDC39 CCDC40 CCDC42 CCDC43 CCDC47 CCDC57 CCDC6 CCDC61 CCDC63 CCDC68 CCDC77 CCDC78 CCDC8 CCDC81 CCDC85A CCDC85C CCDC86
CCDC88A CCDC88B CCDC88C CCDC9 CCDC91 CCDC92 CCDC97 CCER1 CCER2 CCHCR1 CCK CCKBR CCN2 CCN3 CCN4 CCN5 CCNA1 CCNB1 CCNB1IP1 CCNB2 CCNC CCND1 CCND2 CCND3 CCNE1
CCNE2 CCNF CCNI2 CCNL1 CCNL2 CCNO CCNP CCNQ CCNYL1 CCPG1 CCR10 CCS CCSAP CCSER1 CCT2 CCT4 CCT5 CCT6B CCT7 CD151 CD164 CD164L2 CD19 CD200 CD22
CD24 CD274 CD276 CD2AP CD2BP2 CD300LG CD320 CD37 CD40 CD44 CD46 CD47 CD58 CD59 CD6 CD7 CD72 CD79B CD81 CD8A CD9 CD93 CD99 CD99L2 CDAN1
CDC14A CDC14B CDC20 CDC25B CDC25C CDC27 CDC34 CDC37 CDC37L1 CDC40 CDC42 CDC42BPA CDC42BPB CDC42BPG CDC42EP3 CDC42EP4 CDC42SE1 CDC45 CDC50B CDC7 CDC73 CDCA5 CDCA7L CDCA8 CDH1
CDH11 CDH15 CDH18 CDH2 CDH20 CDH23 CDH24 CDH3 CDH4 CDH5 CDH6 CDH7 CDH8 CDHR2 CDHR3 CDHR5 CDIN1 CDIP1 CDIPT CDK10 CDK11A CDK11B CDK12 CDK13 CDK14
CDK15 CDK17 CDK18 CDK20 CDK2AP1 CDK2AP2 CDK3 CDK4 CDK5 CDK5R1 CDK5RAP1 CDK5RAP2 CDK5RAP3 CDK6 CDK8 CDK9 CDKL4 CDKL5 CDKN1A CDKN1B CDKN1C CDKN2A CDKN2AIP CDKN2B CDKN2C
CDKN2D CDNF CDO1 CDPF1 CDR2 CDS1 CDT1 CDX1 CDX2 CDYL2 CEACAM16 CEACAM3 CEACAM4 CEACAM7 CEBPA CEBPB CEBPG CEBPZ CECR2 CELA1 CELF1 CELF2 CELF3 CELF4 CELF5
CELF6 CELSR1 CELSR2 CELSR3 CEMIP CEMIP2 CEMP1 CENATAC CENPBD1P CENPC CENPE CENPF CENPH CENPI CENPM CENPN CENPO CENPP CENPS CENPS-CORT CENPT CENPX CEP104 CEP126 CEP131
CEP135 CEP15 CEP164 CEP170 CEP170B CEP250 CEP295 CEP350 CEP43 CEP57 CEP57L1 CEP72 CEP76 CEP78 CEP83 CEP85 CEP95 CEPT1 CERCAM CERK CERKL CERS1 CERS2 CERS3 CERS4
CERS6 CES2 CES4A CETN2 CFAP100 CFAP119 CFAP144 CFAP157 CFAP161 CFAP184 CFAP206 CFAP20DC CFAP210 CFAP251 CFAP298 CFAP298-TCP10L CFAP300 CFAP410 CFAP43 CFAP44 CFAP45 CFAP46 CFAP52 CFAP53 CFAP57
CFAP58 CFAP61 CFAP68 CFAP69 CFAP74 CFAP77 CFAP90 CFAP91 CFAP96 CFAP99 CFB CFD CFL1 CFTR CGAS CGB7 CGGBP1 CGN CH25H CHAC1 CHAC2 CHAD CHADL CHAF1B CHAT
CHCHD1 CHCHD10 CHCHD3 CHCHD4 CHCT1 CHD1 CHD1L CHD2 CHD3 CHD4 CHD5 CHD7 CHD9 CHDH CHEK1 CHEK2 CHERP CHFR CHGB CHIC1 CHID1 CHIT1 CHKA CHKB CHKB-CPT1B
CHL1 CHLSN CHMP1A CHMP1B CHMP2A CHMP2B CHMP4A CHMP5 CHMP6 CHMP7 CHN1 CHN2 CHODL CHP1 CHP2 CHPF CHPF2 CHPT1 CHRAC1 CHRD CHRDL1 CHRDL2 CHRM3 CHRNA3 CHRNA4
CHRNA6 CHRNB1 CHRNB4 CHRND CHRNE CHST1 CHST10 CHST12 CHST15 CHST3 CHST5 CHST6 CHST7 CHST8 CHST9 CHSY3 CHTF18 CHTF8 CIAO2B CIAO3 CIAPIN1 CIB2 CIBAR2 CIC CIDEA
CIDEB CILK1 CILP2 CIMAP1B CIMAP1D CIMAP2 CIMIP1 CIMIP2C CIMIP6 CINP CIPC CIRBP CIRSR CISD3 CIT CITED1 CITED2 CITED4 CIZ1 CKAP2 CKAP2L CKAP5 CKB CKLF CKLF-CMTM1
CKM CKMT2 CKS2 CLASRP CLBA1 CLCN2 CLCN3 CLCN4 CLCN5 CLCN6 CLCN7 CLCNKA CLCNKB CLDN10 CLDN14 CLDN15 CLDN16 CLDN18 CLDN19 CLDN5 CLDN6 CLDN7 CLDND2 CLEC16A CLEC18B
CLEC1A CLEC20A CLEC2L CLEC4C CLEC9A CLHC1 CLIC1 CLIC3 CLIC5 CLIC6 CLIP1 CLIP2 CLIP3 CLK1 CLK3 CLK4 CLMB CLMN CLMP CLN6 CLN8 CLOCK CLPB CLPP CLPSL1
CLPSL2 CLPTM1 CLPTM1L CLPX CLSTN1 CLSTN2 CLSTN3 CLTA CLTB CLTC CLU CLUH CLVS2 CLXN CMBL CMC2 CMC4 CMIP CMKLR1 CMSS1 CMTM1 CMTM2 CMTM3 CMTM4 CMTM5
CMTM8 CMTR1 CMTR2 CNBD2 CNDP1 CNDP2 CNEP1R1 CNGB1 CNIH2 CNIH3 CNKSR1 CNKSR2 CNMD CNN1 CNN2 CNN3 CNNM2 CNNM3 CNOT12 CNOT2 CNOT3 CNOT7 CNOT8 CNOT9 CNP
CNPPD1 CNPY2 CNPY4 CNR1 CNRIP1 CNTD1 CNTFR CNTN2 CNTN4 CNTNAP1 CNTNAP2 CNTNAP5 CNTRL CNTROB COA3 COA4 COA5 COA6 COA7 COA8 COASY COBLL1 COCH COG1 COG2
COG3 COG5 COG8 COL11A1 COL12A1 COL13A1 COL14A1 COL16A1 COL18A1 COL19A1 COL1A1 COL1A2 COL20A1 COL21A1 COL23A1 COL25A1 COL26A1 COL27A1 COL2A1 COL4A1 COL4A2 COL4A3 COL4A4 COL5A1 COL6A1
COL6A2 COL7A1 COL8A2 COL9A2 COL9A3 COLEC11 COLEC12 COLGALT1 COMMD1 COMMD10 COMMD2 COMMD3 COMMD3-BMI1 COMMD4 COMMD5 COMMD6 COMP COMT COMTD1 COP1 COPE COPG1 COPS3 COPS7B COPS9
COPZ2 COQ5 COQ6 COQ7 COQ8A COQ8B COQ9 CORIN CORO1A CORO1B CORO1C CORO2A CORO6 CORO7 CORO7-PAM16 COTL1 COX10 COX14 COX17 COX19 COX4I1 COX4I2 COX5A COX5B COX6A2
COX6B2 COX6C COX7A1 COX7A2L COX7B COX8C COXFA4L3 CPA1 CPAMD8 CPD CPEB1 CPEB2 CPEB3 CPED1 CPLANE1 CPLX1 CPLX2 CPLX3 CPM CPN2 CPNE1 CPNE2 CPNE5 CPNE6 CPNE7
CPNE8 CPQ CPS1 CPSF1 CPSF2 CPSF3 CPSF4 CPSF4L CPSF7 CPT1A CPT1B CPT1C CPTP CPVL CPXCR1 CR2 CRABP1 CRABP2 CRACD CRACDL CRACR2B CRADD CRAMP1 CRB2 CRB3
CREB1 CREB3L1 CREB3L4 CREB5 CREBBP CREBRF CREBZF CREG2 CRELD1 CRELD2 CRHR1 CRHR2 CRIP1 CRIP2 CRIP3 CRIPAK CRIPT CRIPTO CRISP2 CRISPLD2 CRKL CRLF1 CRLF3 CRMP1 CRNKL1
CROCC CROCC2 CROT CRPPA CRTAC1 CRTC1 CRTC2 CRTC3 CRY1 CRY2 CRYAB CRYBA2 CRYBB2 CRYBG1 CRYBG2 CRYGD CRYGN CRYM CRYZL1 CS CSAG1 CSDC2 CSF2 CSF2RA CSF2RB
CSF3R CSGALNACT1 CSGALNACT2 CSK CSMD2 CSNK1A1 CSNK1A1L CSNK1D CSNK1E CSNK1G2 CSNK1G3 CSNK2A1 CSPG4 CSPG5 CSRNP2 CSRP1 CSRP2 CSRP3 CSTF2 CSTF3 CT62 CTAG2 CTAGE1 CTBP1 CTBP2
CTCF CTCFL CTDNEP1 CTDP1 CTDSP1 CTDSP2 CTDSPL CTF1 CTHRC1 CTIF CTNNA1 CTNNA2 CTNND1 CTNND2 CTNS CTPS1 CTPS2 CTR9 CTRB1 CTRB2 CTSA CTSB CTSC CTSD CTSF
CTSH CTSL CTTN CTTNBP2 CTTNBP2NL CTU2 CTXN1 CUEDC1 CUEDC2 CUL4A CUL4B CUL5 CUL7 CUL9 CUTA CUX1 CUX2 CWH43 CXCL1 CXCL12 CXCL14 CXCL16 CXCL6 CXCR4 CXorf58
CXorf65 CXXC1 CXXC5 CYB561 CYB561A3 CYB561D1 CYB561D2 CYB5A CYB5D1 CYB5D2 CYB5R1 CYB5R2 CYB5R3 CYB5R4 CYB5R5 CYBA CYBC1 CYBRD1 CYC1 CYFIP1 CYFIP2 CYGB CYLD CYP11A1 CYP11B1
CYP11B2 CYP1A1 CYP1B1 CYP21A2 CYP24A1 CYP26A1 CYP26B1 CYP26C1 CYP27A1 CYP27B1 CYP27C1 CYP2A7 CYP2D6 CYP2D7 CYP2E1 CYP2F1 CYP2J2 CYP2R1 CYP2S1 CYP2U1 CYP2W1 CYP39A1 CYP46A1 CYP4F11 CYP4F12
CYP4F22 CYP4F3 CYP4V2 CYP51A1 CYREN CYS1 CYSRT1 CYTH1 CYTH2 CYTH3 CYTH4 CYTL1 CYYR1 CZIB D2HGDH DAB1 DAB2 DAB2IP DACH2 DACT1 DAGLB DALRD3 DAO DAP DAP3
DAPK1 DAPK3 DAW1 DAZAP1 DAZAP2 DAZL DBF4 DBF4B DBH DBI DBN1 DBNDD2 DBNL DBP DBR1 DBX2 DCAF1 DCAF11 DCAF12 DCAF12L1 DCAF12L2 DCAF13 DCAF15 DCAF16 DCAF17
DCAF4 DCAF5 DCAF6 DCAF8 DCAKD DCBLD1 DCDC2 DCDC2C DCLK1 DCLK2 DCLK3 DCLRE1A DCLRE1B DCLRE1C DCP1B DCTD DCTN1 DCTN3 DCTN5 DCTPP1 DCUN1D2 DCUN1D3 DCUN1D4 DCUN1D5 DCXR
DDA1 DDAH2 DDB1 DDHD1 DDHD2 DDIT4 DDN DDOST DDR1 DDX1 DDX11 DDX17 DDX18 DDX19A DDX19B DDX20 DDX21 DDX23 DDX24 DDX25 DDX31 DDX39A DDX39B DDX3X DDX4
DDX41 DDX42 DDX43 DDX46 DDX49 DDX5 DDX51 DDX54 DDX55 DDX56 DDX59 DDX6 DDX60L DEAF1 DECR1 DECR2 DEDD2 DEF8 DEGS1 DEK DELE1 DENND1B DENND1C DENND2A DENND2B
DENND2D DENND3 DENND4B DENND5A DENND5B DENND6B DENR DEPDC1B DEPDC7 DERA DERL1 DERL2 DERL3 DERPC DES DESI1 DESI2 DEUP1 DFFB DGAT1 DGAT2 DGCR2 DGCR6L DGCR8 DGKA
DGKD DGKE DGKG DGKI DGKK DGKQ DGKZ DGLUCY DHCR24 DHCR7 DHDDS DHDH DHFR DHODH DHPS DHRS1 DHRS12 DHRS13 DHRS2 DHRS3 DHRS4 DHRS4L2 DHRS7 DHTKD1 DHX15
DHX29 DHX30 DHX32 DHX33 DHX34 DHX35 DHX37 DHX40 DHX57 DHX58 DHX9 DIABLO DIAPH1 DIAPH2 DICER1 DIP2A DIP2B DIPK1A DIPK1B DIPK2A DIPK2B DIRAS1 DIRAS3 DIS3L DIS3L2
DISC1 DISP2 DISP3 DIXDC1 DKC1 DKK1 DKKL1 DLC1 DLD DLEU1 DLEU7 DLG1 DLG3 DLG4 DLG5 DLGAP1 DLGAP2 DLGAP3 DLL1 DLL3 DLL4 DLST DLX1 DLX3 DLX4
DLX6 DMAC2L DMD DMGDH DMKN DMPK DMRT1 DMRT2 DMRTB1 DMRTC2 DMTF1 DMTN DMWD DMXL1 DMXL2 DNA2 DNAAF10 DNAAF19 DNAAF3 DNAAF5 DNAAF8 DNAH1 DNAH10 DNAH11 DNAH14
DNAH17 DNAH2 DNAH3 DNAH7 DNAH8 DNAI2 DNAI3 DNAI4 DNAI7 DNAJA1 DNAJA2 DNAJA3 DNAJA4 DNAJB1 DNAJB11 DNAJB12 DNAJB14 DNAJB2 DNAJB5 DNAJB6 DNAJC10 DNAJC11 DNAJC13 DNAJC14 DNAJC17
DNAJC18 DNAJC2 DNAJC21 DNAJC22 DNAJC27 DNAJC28 DNAJC30 DNAJC4 DNAJC5G DNAJC7 DNAJC9 DNASE1 DNASE1L1 DNASE1L2 DND1 DNER DNHD1 DNLZ DNM1 DNM1L DNM2 DNMT1 DNMT3A DNMT3L DOC2A
DOC2B DOCK11 DOCK2 DOCK6 DOCK7 DOCK9 DOHH DOK1 DOK3 DOK4 DOK7 DOLK DONSON DOP1A DOP1B DOT1L DPCD DPEP1 DPEP3 DPF1 DPF2 DPF3 DPH1 DPH5 DPH7
DPM1 DPP10 DPP3 DPP4 DPP6 DPP7 DPP8 DPP9 DPY19L2 DPY19L3 DPYSL2 DPYSL3 DPYSL4 DPYSL5 DR1 DRAM1 DRAM2 DRAP1 DRAXIN DRC1 DRC10 DRC11 DRC3 DRC4 DRC5
DRC8 DRD1 DRG1 DRG2 DRGX DSC2 DSC3 DSCAM DSCR8 DSE DSG2 DSN1 DST DSTN DSTYK DTD2 DTNB DTWD2 DTX1 DTX2 DTX3L DTYMK DUOX1 DUOX2 DUOXA1
DUOXA2 DUS1L DUS2 DUS3L DUS4L DUSP1 DUSP10 DUSP13B DUSP14 DUSP15 DUSP18 DUSP2 DUSP26 DUSP28 DUSP3 DUSP6 DUSP8 DUSP9 DUT DVL1 DVL2 DXO DYDC1 DYDC2 DYNC1H1
DYNC1I1 DYNC1I2 DYNC2I1 DYNC2I2 DYNLL1 DYNLRB2 DYNLT2 DYNLT3 DYNLT4 DYNLT5 DYRK1A DYRK1B DYRK3 DYRK4 DYSF DZANK1 DZIP1 DZIP1L E2F3 E2F4 E2F6 E2F8 E4F1 EARS2 EBF1
EBF3 EBF4 EBI3 EBNA1BP2 EBP EBPL ECE1 ECE2 ECEL1 ECH1 ECHDC1 ECHDC2 ECI1 ECI2 ECPAS ECRG4 ECSIT ECT2L EDAR EDARADD EDC3 EDC4 EDEM1 EDEM2 EDIL3
EDN1 EDN2 EDN3 EDRF1 EEF1A1 EEF1A2 EEF1AKMT3 EEF1AKMT4 EEF1AKMT4-ECE2 EEF1D EEF1E1 EEF2 EEF2KMT EEFSEC EEIG1 EFCAB12 EFCAB13 EFCAB14 EFCAB5 EFCC1 EFEMP1 EFEMP2 EFHB EFHC2 EFHD1
EFL1 EFNA1 EFNA2 EFNA3 EFNA4 EFNA5 EFNB1 EFNB2 EFS EFTUD2 EGFL7 EGFL8 EGFLAM EGFR EGLN1 EGLN2 EGLN3 EGR2 EHBP1L1 EHD1 EHD2 EHD3 EHHADH EHMT1 EHMT2
EID1 EIF1 EIF1B EIF2A EIF2B1 EIF2B2 EIF2B3 EIF2B4 EIF2S3 EIF2S3B EIF3A EIF3B EIF3D EIF3G EIF3H EIF3J EIF3K EIF3L EIF4A1 EIF4A2 EIF4A3 EIF4E1B EIF4E2 EIF4E3 EIF4EBP3
EIF4ENIF1 EIF4G1 EIF4G2 EIF4H EIF5 EIF5A EIPR1 ELAC2 ELANE ELAVL2 ELF1 ELF3 ELF4 ELFN2 ELK1 ELK3 ELK4 ELL ELL2 ELL3 ELMO1 ELMO3 ELMOD1 ELMOD2 ELN
ELOA ELOA2 ELOB ELOVL1 ELOVL3 ELOVL5 ELP1 ELP2 ELP5 EMB EMC1 EMC10 EMC6 EMC8 EMC9 EMD EME2 EMG1 EMID1 EMILIN2 EML1 EML2 EML3 EML5 EML6
EMP2 EMP3 EMX1 EMX2 EN1 ENAH ENC1 ENDOD1 ENDOV ENG ENGASE ENKD1 ENKUR ENO1 ENO2 ENO3 ENO4 ENOSF1 ENOX2 ENPP5 ENPP6 ENPP7 ENTHD1 ENTPD2 ENTPD6
ENTPD7 ENTR1 ENTREP3 ENY2 EOLA1 EOLA2 EP300 EP400 EP400P1 EPAS1 EPB41 EPB41L1 EPB41L2 EPB41L3 EPB41L4A EPB41L5 EPC1 EPCAM EPDR1 EPG5 EPHA1 EPHA10 EPHA2 EPHA4 EPHA5
EPHA6 EPHA8 EPHB1 EPHB2 EPHB3 EPHB4 EPHB6 EPHX1 EPHX2 EPHX3 EPM2A EPM2AIP1 EPN1 EPN2 EPN3 EPO EPOR EPS15 EPS15L1 EPS8L1 EPS8L2 ERAP1 ERBB2 ERBB3 ERBIN
ERC1 ERCC1 ERCC2 ERCC6 ERCC6L ERCC6L2 ERCC8 EREG ERF ERFE ERG ERG28 ERGIC3 ERI2 ERICH1 ERICH5 ERLEC1 ERLIN2 ERLN ERN1 ERN2 ERO1B ERP44 ERVK3-1 ESAM
ESCO2 ESF1 ESPL1 ESPN ESPNL ESR1 ESR2 ESRP1 ESRP2 ESRRA ESRRB ESS2 ESX1 ESYT1 ESYT2 ESYT3 ETFA ETFDH ETHE1 ETNK1 ETNK2 ETNPPL ETS2 ETV2 ETV3
ETV4 ETV5 ETV6 ETV7 EVA1C EVC2 EVI5 EVI5L EVL EVPL EVX1 EWSR1 EXD1 EXD2 EXD3 EXO1 EXO5 EXOC1 EXOC2 EXOC3 EXOC3L4 EXOC5 EXOC6B EXOC7 EXOC8
EXOSC10 EXOSC3 EXOSC4 EXOSC5 EXOSC7 EXTL1 EYA1 EZH2 EZR F10 F12 F13A1 F2R F2RL1 F2RL3 F3 F7 F8 FAABTP FAAH FAAP100 FAAP20 FAAP24 FABP3 FABP5
FADD FADS1 FADS2 FADS3 FADS6 FAF2 FAHD1 FAHD2A FAIM FAIM2 FAM107A FAM110A FAM110C FAM111A FAM111B FAM114A2 FAM117A FAM117B FAM120A FAM120A2P FAM120AOS FAM120B FAM120C FAM131A FAM131B
FAM133A FAM133B FAM135A FAM135B FAM13B FAM13C FAM149A FAM151B FAM153B FAM161A FAM161B FAM162B FAM163A FAM167A FAM168A FAM168B FAM169A FAM174B FAM174C FAM177A1 FAM178B FAM181A FAM182B FAM184B FAM186B
FAM187A FAM193A FAM193B FAM199X FAM204A FAM20A FAM20C FAM216A FAM217A FAM217B FAM219B FAM220A FAM222B FAM227A FAM228A FAM228B FAM229A FAM229B FAM234A FAM237A FAM240B FAM240C FAM24B FAM3A FAM3B
FAM47A FAM47B FAM47C FAM50A FAM50B FAM53A FAM53B FAM53C FAM76B FAM78A FAM81A FAM86C1P FAM89A FAM89B FAM90A1 FAM9A FAM9B FAM9C FANCA FANCB FANCC FANCD2 FANCD2OS FANCE FANCG
FANCI FANCL FANK1 FAR1 FARP1 FARS2 FARSA FAS FASN FASTK FASTKD3 FASTKD4 FASTKD5 FAT3 FAT4 FAXC FBF1 FBH1 FBL FBLIM1 FBLL1 FBLN1 FBLN2 FBLN5 FBLN7
FBN1 FBN2 FBN3 FBRS FBRSL1 FBXL14 FBXL15 FBXL16 FBXL17 FBXL18 FBXL19 FBXL20 FBXL5 FBXL6 FBXL7 FBXL8 FBXO11 FBXO15 FBXO17 FBXO2 FBXO21 FBXO22 FBXO24 FBXO27 FBXO28
FBXO30 FBXO31 FBXO32 FBXO33 FBXO34 FBXO39 FBXO4 FBXO41 FBXO44 FBXO46 FBXO48 FBXO5 FBXO6 FBXO7 FBXO9 FBXW11 FBXW2 FBXW4 FBXW7 FBXW9 FCGRT FCHO1 FCHSD2 FCSK FDFT1
FDX1 FDX2 FDXR FEM1B FEN1 FER FERMT2 FERMT3 FES FEV FEZF1 FEZF2 FFAR1 FFAR4 FGD1 FGD3 FGD4 FGD6 FGF10 FGF11 FGF12 FGF13 FGF16 FGF18 FGF19
FGF22 FGF3 FGF4 FGF8 FGFR1 FGFR2 FGFR3 FGFR4 FGFRL1 FGGY FGR FHAD1 FHDC1 FHIP2B FHL1 FHL2 FHOD1 FHOD3 FIBCD1 FICD FIG4 FIGN FIGNL1 FIP1L1 FIRRM
FITM2 FIZ1 FJX1 FKBP10 FKBP11 FKBP2 FKBP4 FKBP6 FKBP7 FKBP8 FKSG49 FLCN FLI1 FLII FLNA FLNB FLOT1 FLOT2 FLRT2 FLT1 FLT3LG FLT4 FLVCR1 FLVCR2 FLYWCH1
FLYWCH2 FMN1 FMN2 FMNL1 FMNL2 FMNL3 FMR1 FMR1NB FN3K FN3KRP FNBP1 FNDC10 FNDC11 FNDC3A FNDC3B FNDC4 FNIP1 FOLH1 FOS FOSB FOSL1 FOXA3 FOXB2 FOXC1 FOXD3
FOXF1 FOXF2 FOXG1 FOXI1 FOXI2 FOXJ1 FOXJ2 FOXK2 FOXL2 FOXL2NB FOXL3 FOXM1 FOXN1 FOXN3 FOXN4 FOXO3 FOXP1 FOXP3 FOXP4 FOXQ1 FOXR1 FOXRED2 FPGS FRAS1 FRAT1
FREM2 FREY1 FRMD1 FRMD3 FRMD4A FRMD4B FRMD5 FRMD6 FRMD8 FRS2 FRS3 FRY FRZB FSAF1 FSCN1 FSCN2 FSD1 FSIP2 FST FSTL1 FSTL3 FTCD FTCDNL1 FTHL17 FTMT
FTSJ1 FTSJ3 FUBP3 FUCA2 FUNDC2 FUOM FURIN FUS FUT4 FUT8 FUT9 FUZ FXN FXR2 FXYD1 FXYD2 FXYD3 FXYD4 FXYD5 FXYD7 FYCO1 FYN FYRD1 FZD1 FZD10
FZD6 FZD8 FZR1 G0S2 G2E3 G3BP1 G3BP2 G6PC3 G6PD GAA GAB4 GABARAP GABARAPL1 GABARAPL2 GABBR1 GABBR2 GABPA GABPB2 GABRA4 GABRA5 GABRB1 GABRB2 GABRB3 GABRD GABRE
GABRQ GAD1 GAD2 GADD45A GADD45B GADL1 GAK GAL GAL3ST1 GAL3ST2 GAL3ST3 GALC GALE GALK1 GALNS GALNT10 GALNT11 GALNT13 GALNT14 GALNT16 GALNT17 GALNT18 GALNT3 GALNT4 GALNT6
GALNT9 GALR1 GALR2 GALT GAMT GANAB GAPDH GAPDHS GAPVD1 GAREM1 GAREM2 GARIN5A GARIN5B GARRE1 GARS1 GART GAS2 GAS2L1 GAS2L2 GAS2L3 GAS6 GAS7 GASK1B GATA2 GATA3
GATA4 GATA5 GATA6 GATAD2A GATC GATD1 GATM GBGT1 GBP5 GBX1 GBX2 GCA GCAT GCC2 GCDH GCFC2 GCGR GCHFR GCK GCLC GCM2 GCN1 GCNA GCNT1 GDA
GDAP1 GDAP1L1 GDAP2 GDE1 GDF1 GDF15 GDF6 GDF7 GDF9 GDI1 GDNF GDPD1 GDPD2 GDPD3 GDPD4 GDPD5 GDPGP1 GEMIN4 GEMIN8 GEN1 GET1 GET4 GFAP GFER GFI1
GFM2 GFOD1 GFPT2 GFRA1 GFRA2 GFRA3 GFUS GFY GGA1 GGA3 GGACT GGNBP2 GGPS1 GGT1 GGT5 GGT6 GHDC GHR GHRHR GHSR GID4 GID8 GIGYF1 GIMAP7 GINS1
